# glycine transport

Organism: Homo sapiens
Source: Harmonizome dataset GO Biological Process Annotations 2023
Set type: biological process
Association: gene-biological process associations from curated gene annotations
Measurement: association by literature curation

The directed movement of glycine, aminoethanoic acid, into, out of or within a cell, or between cells, by means of some agent such as a transporter or pore. (Gene Ontology, GO_0015816)

Genes (11):
- SLC25A38 (solute carrier family 25 member 38)
- SLC32A1 (solute carrier family 32 member 1)
- SLC36A1 (solute carrier family 36 member 1)
- SLC36A2 (solute carrier family 36 member 2)
- SLC36A3 (solute carrier family 36 member 3)
- SLC38A5 (solute carrier family 38 member 5)
- SLC6A17 (solute carrier family 6 member 17)
- SLC6A2 (solute carrier family 6 member 2)
- SLC6A20 (solute carrier family 6 member 20)
- SLC6A9 (solute carrier family 6 member 9)
- SLC7A8 (solute carrier family 7 member 8)

Link: http://amigo.geneontology.org/amigo/term/GO_0015816
